CORVET complex
Mus musculus, Gene Ontology annotations

A multimeric protein complex that acts as an endosomal tethering complex (CORVET = class C core vacuole/endosome tethering) by cooperating with Rab GTPases to capture endosomal vesicles and trap them prior to the action of SNAREs; the complex is involved in endo-lysosomal biogenesis and required for transport between endosome and vacuole. The Saccharomyces cerevisiae complex contains Vps8p, Vps3p, Pep5p, Vps16p, Pep3p, and Vps33p.

Identifier: GO:0033263
Parent terms: is a vesicle tethering complex; part of endosome
Aspect: cellular component
Evidence codes: IBA biological aspect of ancestor; IDA direct assay

Genes annotated directly (7):
- Vps33b (vacuolar protein sorting 33B): part of, IBA
- Vps18 (VPS18 CORVET/HOPS core subunit): part of, IDA PMID:25266290
- Vps33a (VPS33A CORVET/HOPS core subunit): part of, IDA PMID:25266290; IBA
- Vps16 (VSP16 CORVET/HOPS core subunit): part of, IDA PMID:25266290
- Vps11 (VPS11, CORVET/HOPS core subunit): part of, IDA PMID:25266290
- Tgfbrap1 (transforming growth factor, beta receptor associated protein 1): part of, IDA PMID:25266290; IBA
- Vps8 (VPS8 CORVET complex subunit): part of, IDA PMID:25266290; IBA
